Organism: Schizosaccharomyces pombe
Source: PomBase single-locus phenotype annotations

Genes whose perturbation gives this phenotype (3):
- ssr2 (SWI/SNF and RSC complex subunit Ssr2): ssr2delta (deletion, microscopy) PMID:23697806
- cdc12 (cytokinetic formin Cdc12): cdc12delta (deletion, microscopy) PMID:23697806
- cdc22 (ribonucleoside reductase large subunit Cdc22): cdc22::ura4+ (disruption, Null, microscopy) PMID:8479429

Further genes annotated to more specific terms (4):
bgs1, byr4, myo2, sbg1

Phenotype: inviable after spore germination, without cell division, with swollen elongated germ tube
A phenotype in which a spore germinates to produce an elongated germ tube that has a larger diameter and volume than normal, and does not go on to form a viable dividing cell.
Identifier: FYPO:0002911
Synonyms: inviable after spore germination with elongated swollen germ tube; inviable following spore germination with swollen elongated germ tube; inviable germinated spore with swollen elongated germ tube; lethal after spore germination, without cell division, with swollen elongated germ tube
Parent terms: is a inviable swollen elongated vegetative cell; is a inviable after spore germination, without cell division, with elongated germ tube; is a inviable swollen vegetative cell with abnormal cell shape
Child terms with annotated genes: inviable after spore germination, without cell division, with swollen, branched, elongated germ tube (4); inviable after spore germination, without cell division, with swollen elongated germ tube and bidirectional cell growth from spore body (1)
